microRNA set: cytoplasmic side of early endosome membrane (GO:0098559)
Species: Homo sapiens
Database: miEAA, GO Annotations indirect mature

microRNAs (153):
hsa-miR-660-3p, hsa-miR-3689b-3p, hsa-miR-301a-3p, hsa-miR-4713-3p, hsa-miR-520b-3p, hsa-miR-520a-3p, hsa-miR-150-5p, hsa-miR-320a-3p, hsa-miR-3126-3p, hsa-miR-4327, hsa-miR-1255b-5p, hsa-miR-340-5p, hsa-miR-374a-5p, hsa-miR-769-3p, hsa-miR-580-5p, hsa-miR-16-5p, hsa-miR-6728-3p, hsa-miR-6500-5p, hsa-miR-302a-3p, hsa-miR-4633-3p, hsa-miR-3691-3p, hsa-miR-127-5p, hsa-miR-6794-3p, hsa-miR-7111-3p, hsa-miR-2682-5p,
hsa-miR-372-3p, hsa-miR-302e, hsa-miR-6134, hsa-miR-33a-5p, hsa-miR-6506-5p, hsa-miR-7106-5p, hsa-miR-375-3p, hsa-miR-6744-5p, hsa-miR-302b-3p, hsa-miR-4484, hsa-miR-6814-5p, hsa-miR-142-5p, hsa-miR-4639-3p, hsa-miR-130b-3p, hsa-miR-562, hsa-miR-6785-5p, hsa-miR-3689c, hsa-miR-373-3p, hsa-miR-617, hsa-miR-301b-3p, hsa-miR-1236-3p, hsa-miR-1252-3p, hsa-miR-3192-5p, hsa-miR-5186, hsa-miR-4295,
hsa-miR-4646-5p, hsa-miR-519b-3p, hsa-miR-6768-3p, hsa-miR-132-5p, hsa-miR-4314, hsa-miR-1976, hsa-miR-2116-3p, hsa-miR-5692b, hsa-miR-5193, hsa-miR-3646, hsa-miR-520d-3p, hsa-miR-4722-3p, hsa-miR-27a-3p, hsa-miR-101-3p, hsa-miR-30a-5p, hsa-miR-196a-5p, hsa-miR-5590-3p, hsa-miR-1273h-5p, hsa-miR-548an, hsa-miR-3689d, hsa-miR-376a-3p, hsa-miR-3119, hsa-miR-3689a-3p, hsa-miR-1298-3p, hsa-miR-520c-3p,
hsa-miR-493-5p, hsa-miR-320e, hsa-miR-15b-5p, hsa-miR-6780a-3p, hsa-miR-7851-3p, hsa-let-7g-5p, hsa-miR-15a-5p, hsa-miR-638, hsa-miR-6880-5p, hsa-miR-30b-3p, hsa-miR-518a-5p, hsa-miR-6881-3p, hsa-miR-454-3p, hsa-miR-519a-3p, hsa-miR-4712-3p, hsa-miR-7-5p, hsa-miR-98-5p, hsa-miR-619-5p, hsa-miR-4713-5p, hsa-miR-199a-5p, hsa-miR-519c-3p, hsa-miR-4703-5p, hsa-miR-520e-3p, hsa-miR-6851-5p, hsa-miR-299-5p,
hsa-miR-936, hsa-miR-449c-5p, hsa-miR-5692c, hsa-miR-544a, hsa-miR-1287-5p, hsa-miR-6515-3p, hsa-miR-19b-3p, hsa-miR-497-3p, hsa-miR-652-3p, hsa-miR-34b-5p, hsa-miR-130a-3p, hsa-miR-149-3p, hsa-miR-128-3p, hsa-miR-302c-3p, hsa-miR-3978, hsa-miR-3928-5p, hsa-miR-577, hsa-miR-410-3p, hsa-miR-8083, hsa-miR-451a, hsa-miR-5697, hsa-miR-1255a, hsa-miR-136-5p, hsa-miR-3714, hsa-miR-1245a,
hsa-miR-124-3p, hsa-miR-450b-3p, hsa-miR-6727-3p, hsa-miR-200b-3p, hsa-miR-3160-5p, hsa-miR-877-3p, hsa-miR-8079, hsa-miR-6806-3p, hsa-miR-141-5p, hsa-miR-6874-5p, hsa-miR-195-5p, hsa-miR-6799-5p, hsa-miR-7151-5p, hsa-miR-6780a-5p, hsa-miR-527, hsa-miR-302d-3p, hsa-miR-3666, hsa-miR-6747-3p, hsa-miR-6834-3p, hsa-miR-451b, hsa-miR-6779-5p, hsa-miR-4728-5p, hsa-miR-6883-5p, hsa-miR-3942-5p, hsa-miR-19a-3p,
hsa-miR-18a-5p, hsa-miR-532-3p, hsa-miR-204-3p
